Organism: Homo sapiens
Source: GeneSigDB
Tissue: Stem Cell
Study organism: Human
Platform: affy_U133Plus2
Source paper: PMID 18565887, TableA101

Genes (9):
- SHOX2 (SHOX homeobox 2)
- LHFPL6 (LHFPL tetraspan subfamily member 6)
- PDZD2 (PDZ domain containing 2)
- SEC61G (SEC61 translocon subunit gamma)
- EMILIN3 (elastin microfibril interfacer 3)
- MASP1 (MBL associated serine protease 1)
- EGFR (epidermal growth factor receptor)
- SOCS2 (suppressor of cytokine signaling 2)
- EYA2 (EYA transcriptional coactivator and phosphatase 2)

Signature: StemCell_Murat08_18genes
Table A10. Cluster G25 Seven gene clusters were most influential for explaining survival in patients assigned to TMZ/RT->TMZ. G25  dominated by EGFR probe sets (P   .002; HR   2.8; 95% CI  1.4 to 5.4; Table 1; Fig 6).]
